Disease: Pulmonary Edema
Species: Homo sapiens
Database: Comparative Toxicogenomics Database
Identifier: MESH:D011654

Therapeutic target genes (8):
- ADIPOQ (adiponectin, C1Q and collagen domain containing): PMID 25945502
- CAT (catalase): PMID 15612528
- GHRH (growth hormone releasing hormone): PMID 22308467
- HSPA12B (heat shock protein family A (Hsp70) member 12B): PMID 38901789
- NOS3 (nitric oxide synthase 3): PMID 16844920
- PARP1 (poly(ADP-ribose) polymerase 1): PMID 11818323
- TGFA (transforming growth factor alpha): PMID 11919079
- TNF (tumor necrosis factor): PMID 21188088, 34390737

Marker or mechanism genes (5):
- NLRP3 (NLR family pyrin domain containing 3): PMID 33012731
- MAPK14 (mitogen-activated protein kinase 14): PMID 39142713
- IL17A (interleukin 17A): PMID 28600744
- OVAAL (ovarian adenocarcinoma amplified long non-coding RNA): PMID 30713661
- TNF (tumor necrosis factor): PMID 21188088, 34390737
